Relations of Homo sapiens PRUNE1 in curated interaction databases, through Pathway Commons

PRUNE1 interacts with BORCS7 (BioGRID) [PMID 33961781]; CCL22 (IntAct/BioGRID) [PMID 28514442, 33961781]; CXorf66 (BioGRID) [PMID 33961781]; DUSP10 (BioGRID) [PMID 28675297]; ELAVL1 (BioGRID) [PMID 19322201]; FGFR4 (IntAct/BioGRID) [PMID 35384245]; FLT4 (IntAct/BioGRID) [PMID 35384245]; GMFG (IntAct/BioGRID) [PMID 28514442, 33961781]; GMPPB (IntAct/BioGRID) [PMID 26186194, 28514442, 33961781]; GSK3A (BioGRID) [PMID 33961781, 35271311, 36779422]; GSK3B (IntAct/BioGRID) [PMID 23455922, 29568061, 32707033, 35271311, 36779422]; GTSF1L (BioGRID) [PMID 33961781]; HSPA1A (BioGRID) [PMID 33961781]; HSPA1B (BioGRID) [PMID 33961781]; HSPA7 (BioGRID) [PMID 33961781]; INSYN2A (IntAct/BioGRID) [PMID 28514442, 33961781]; KBTBD4 (BioGRID) [PMID 33417871]; MOV10 (BioGRID) [PMID 22658674]; NAA40 (BioGRID) [PMID 33916271]; NME1 (IntAct/BioGRID/HPRD) [PMID 10602478, 11687967]; NPAS1 (IntAct/BioGRID) [PMID 28514442, 33961781]; NTRK1 (BioGRID) [PMID 25921289]; NXF1 (BioGRID) [PMID 22658674]; PIANP (IntAct/BioGRID) [PMID 28514442, 33961781]; PLD6 (BioGRID) [PMID 35007762].
PRUNE1 interacts with RAB2B (IntAct/BioGRID) [PMID 28514442]; RUFY3 (BioGRID) [PMID 33961781]; SCGB1D4 (IntAct/BioGRID) [PMID 28514442, 33961781]; SHMT2 (BioGRID) [PMID 22658674]; SNCA (BioGRID) [PMID 36634849]; SPANXN5 (BioGRID) [PMID 33961781]; TRIM67 (BioGRID) [PMID 36215168].
PRUNE1 is in a complex with GSK3B (CORUM) [PMID 17103319]; GSN (CORUM) [PMID 17103319]; NME1 (CORUM) [PMID 14998490].